# vascular endothelial growth factor binding

Organism: Canis lupus familiaris
Source: Gene Ontology annotations
Aspect: molecular function
Evidence codes: IEA electronic annotation

Binding to a vascular endothelial growth factor.

Genes annotated directly (3):
- NRP1 (neuropilin 1): enables, IEA
- PDGFRA (platelet derived growth factor receptor alpha): enables, IEA
- PDGFRB (platelet derived growth factor receptor beta): enables, IEA

Identifier: GO:0038085
Synonyms: VEGF binding
Parent terms: is a growth factor binding
